Organism: Drosophila melanogaster
Source: FlyEnrichr library GO Molecular Function 2018
Set type: genes annotated to a Gene Ontology molecular function

Genes (19):
SmydA-2, SmydA-4, Caf1-55, MBD-like, MTA1-like, Smyd4-1, Brms1, Blimp-1, CG14220, Smyd4-4, SmydA-6, SmydA-1, SmydA-5, CG1620, CG31917, Smyd4-2, SmydA-9, SmydA-8, Smyd4-3

Gene list: histone deacetylase binding (GO:0042826)
